# exonucleolytic trimming to generate mature 3'-end of 5.8S rRNA from tricistronic rRNA transcript (SSU-rRNA, 5.8S rRNA, LSU-rRNA)

Organism: Schizosaccharomyces pombe
Source: Gene Ontology annotations
Aspect: biological process
Evidence codes: IBA biological aspect of ancestor; IEA electronic annotation; IMP mutant phenotype; ISO sequence orthology

Exonucleolytic digestion of a pre-rRNA molecule to generate the mature 3'-end of a 5.8S rRNA molecule derived from an originally tricistronic pre-rRNA transcript that contained the Small Subunit (SSU) rRNA, the 5.8S rRNA, and the Large Subunit (LSU) rRNA in that order from 5' to 3' along the primary transcript.

Genes annotated directly (3):
- eri1 (double-strand siRNA ribonuclease Eri1): involved in, IMP PMID:18438419; IBA
- rrp6 (exosome 3'-5' exoribonuclease subunit Rrp6): involved in, IEA; IBA
- csl4 (exosome subunit Csl4): involved in, ISO; IBA

Genes annotated directly: involved in, ISO (7):
- cti1 (Cut3-interacting exosome subunit Cti1)
- dis3 (3'-5' exoribonuclease subunit Dis3)
- mtr3 (exosome complex component mtr3)
- rex1 (3'-5'- exoribonuclease Rex1)
- rex3 (exonuclease Rex3)
- rrp41 (exosome 3'-5' phosphorolytic exoribonuclease Rrp41)
- rrp46 (exosome subunit Rrp46)

Genes annotated directly: involved in, IBA (5):
rrp4 rrp40 rrp42 rrp43 rrp45

Identifier: GO:0000467
Parent terms: is a rRNA 3'-end processing; part of maturation of 5.8S rRNA from tricistronic rRNA transcript (SSU-rRNA, 5.8S rRNA, LSU-rRNA)
